sperm flagellum
Danio rerio, Gene Ontology annotations

A microtubule-based flagellum (or cilium) that is part of a sperm, a mature male germ cell that develops from a spermatid.

Identifier: GO:0036126
Synonyms: sperm cilium; sperm tail
Parent terms: is a 9+2 motile cilium
Child terms with annotated genes: sperm midpiece (5); sperm annulus (2)
Aspect: cellular component
Evidence codes: IBA biological aspect of ancestor; IEA electronic annotation; ISS sequence or structural similarity

Genes annotated directly (1):
- dnah1 (dynein, axonemal, heavy chain 1): is active in, IBA | located in, IEA

Genes annotated directly: located in, IEA (7):
- dnah10 (dynein axonemal heavy chain 10)
- dnah12 (dynein, axonemal, heavy chain 12)
- dnah3 (dynein axonemal heavy chain 3)
- dnah6 (dynein, axonemal, heavy chain 6)
- dnah7 (dynein, axonemal, heavy chain 7)
- dnah9 (dynein, axonemal, heavy chain 9)
- lrrc23 (leucine rich repeat containing 23)

Genes annotated directly: is active in, IBA (11):
- cfap20 (cilia and flagella associated protein 20)
- ttll3 (tubulin tyrosine ligase-like family, member 3)
- abhd2b (abhydrolase domain containing 2, acylglycerol lipase b)
- tekt3 (tektin 3)
- ttc29 (tetratricopeptide repeat domain 29)
- drc9 (dynein regulatory complex subunit 9)
- cfap65 (cilia and flagella associated protein 65)
- abhd2a (abhydrolase domain containing 2, acylglycerol lipase a)
- tekt4 (tektin 4)
- drc4 (dynein regulatory complex subunit 4)
- cfap61 (cilia and flagella associated protein 61)

Genes annotated directly: located in, ISS (4):
- clxn (calaxin)
- morn5 (MORN repeat containing 5)
- rsph10b (radial spoke head 10 homolog B)
- rsph9 (radial spoke head component 9)

Further genes annotated to more specific terms (6):
adgb, cibar1, ptchd3a, ptchd3b, ptchd3l, tacr2
